# Highly expressed in Beta cell like derived

Organism: Mus musculus
Source: miEAA, Cellular miRNAome Highly expressed mature

microRNAs (12):
mmu-let-7c-5p mmu-miR-125a-5p mmu-miR-125b-5p mmu-miR-200c-3p mmu-miR-21a-5p mmu-miR-23a-3p mmu-miR-24-3p mmu-miR-26a-5p mmu-miR-27a-3p mmu-miR-30b-5p mmu-miR-375-3p mmu-miR-7b-5p
